regulation of extrathymic T cell differentiation
Gallus gallus, Gene Ontology annotations

Any process that modulates the frequency, rate or extent of extrathymic T cell differentiation.

Identifier: GO:0033082
Parent terms: is a regulation of T cell differentiation
Regulates: regulates extrathymic T cell differentiation
Aspect: biological process
Evidence codes: IEA electronic annotation

Genes annotated directly (1):
- PRDM1 (PR/SET domain 1): involved in, IEA
